Organism: Mus musculus
Source: miEAA, miRTarBase mature

microRNAs (5):
- mmu-miR-129-1-3p
- mmu-miR-129-5p
- mmu-miR-129-2-3p
- mmu-miR-5101
- mmu-miR-1896

microRNA set: Kif11
